# GOBP_REGULATION_OF_GLUTAMATE_RECEPTOR_CLUSTERING

Organism: Mus musculus
Source: MSigDB 2026.2.Mm, GO biological process

regulation of glutamate receptor clustering

Members (15):
- Dlg4 (discs large MAGUK scaffold protein 4)
- Frrs1l (ferric-chelate reductase 1 like)
- Git1 (GIT ArfGAP 1)
- Grip2 (glutamate receptor interacting protein 2)
- Iqsec2 (IQ motif and Sec7 domain 2)
- Nsf (N-ethylmaleimide sensitive fusion protein)
- Pick1 (protein interacting with C kinase 1)
- Ppfia1 (protein tyrosine phosphatase, receptor type, f polypeptide (PTPRF), interacting protein (liprin), alpha 1)
- Shank3 (SH3 and multiple ankyrin repeat domains 3)
- Shisa6 (shisa family member 6)
- Shisa7 (shisa family member 7)
- Slc7a11 (solute carrier family 7 (cationic amino acid transporter, y+ system), member 11)
- Snx27 (sorting nexin family member 27)
- Ssh1 (slingshot protein phosphatase 1)
- Zdhhc2 (zinc finger, DHHC domain containing 2)

Exact source: GO:0106104
